GO term: branchiomeric skeletal muscle development
Species: Danio rerio
Database: Gene Ontology annotations
Description: The process whose specific outcome is the progression of the branchiomeric skeletal muscle over time, from its formation to the mature structure. The branchiomeric muscle is derived from cranial mesoderm and controls facial expression, pharyngeal and laryngeal function, operating the jaw. The muscle begins its development with the differentiation of the muscle cells and ends with the mature muscle. Branchiomeric muscles of mammals correspond to the gill musculature of fish.
Identifier: GO:0014707
Parent terms: is a muscle organ development; is a skeletal muscle tissue development
Aspect: biological process
Evidence codes: IMP mutant phenotype; ISS sequence or structural similarity

Genes annotated directly (3):
- tcf21 (transcription factor 21): acts upstream of or within, IMP PMID:26255850 | involved in, ISS
- artnb (artemin b): acts upstream of or within, IMP PMID:21490065
- pax3b (paired box 3b): acts upstream of or within, IMP PMID:23760954
